# ZNF16 (zinc finger protein 16)

Organism: Homo sapiens
Source: ChEA3 tissue library, circulatory
Content: genes co-expressed with the factor in samples of this tissue

Co-expressed genes (300):
TIMM17B, SURF2, EXOC3, MRPL2, PQBP1, PEMT, CDPF1, STK32C, BCKDHA, SULT2B1, DRC4, CTSV, TMEM53, HAUS7, BUD23, WDR54, MRPS18B, HAVCR1, TSEN54, RAE1, RPS6KA1, NUDT1, ARFGAP2, PARD6A, CXXC1,
RBFA, IDH3B, GPKOW, DDX19B, ZNF593, PDRG1, ECI1, POLR2I, MRPS12, TRAPPC2L, DNLZ, EXOSC5, MRPS26, TSR2, MRPL21, WDR70, PAM16, LLGL2, RP13-726E6.2, PRPF31, FAHD2CP, C19orf48P, SSC4D, ZNF707, RHOF,
FOXRED1, FAM241B, PAFAH1B3, LAGE3, MYG1, DGCR6L, UBOX5, RP9P, PHKG2, GRIN2C, B9D1, MRGBP, MAPK8IP2, DRG2, MCRS1, HSD17B10, NOSIP, F12, SLC25A19, CTNNBL1, CD70, GLTPD2, ELFN1, EIF3K, NSUN5,
NDUFB11, MAD2L2, MCRIP2, PSMB10, GPX4, CITED4, SYP, THOC6, PEX16, MANEAL, POP7, NT5M, C19orf33, STRA13, NOB1, LSR, ERI3, FAHD2B, RPL8, FBXO2, PDZD4, PRPF6, CYC1, EIF6, BRD9,
ADRM1, KANSL2, SYS1, SIVA1, TRIM7, CENPM, PPP1R16A, DKKL1, DEF8, DDX27, GALNT14, POLR2F, MISP, RELB, AC007325.4, USP11, PHAF1, HNF4G, RTN4R, NELFCD, C1QL4, BBLN, SPINT2, PKP3, H2BC20P,
INSM2, ARHGEF16, GJB3, H2AB3, MNX1, FAU, YDJC, CHMP1A, S100A2, TTC9B, VSTM1, LRRN4, STK11IP, KRT8, PROC, AC004556.1, TERT, THAP7, COMMD5, UQCRC1, RASGEF1C, C16orf95, HSCB, CDK5RAP1, NME2,
ACD, ZNF408, ZBED2, PDZK1IP1, PET117, CAMSAP3, ZIC2, IMP4, KISS1R, SCAND1, PSMB3, DNAAF3, SYT8, CATSPERZ, NT5C3B, C1QL1, SLC2A8, NOTUM, ENO1, RPL12P14, CNFN, RFC2, UGT2B7, WRAP53, LY6K,
LRRC61, TEN1, PYM1, ZBTB48, ECH1, AP1M2, AUP1, TP73, BRSK2, RHOV, NRG2, GEMIN7, ZFAND2B, KREMEN2, TINAG, NDUFS3, UQCC3, ITPA, PRSS22, THOC5, LARGE2, KHDC1L, DMKN, CDRT15P10, TOP1MT,
TMEM52, RAB19, NEUROG2, MRPL11, BSCL2, ZGPAT, MT2A, TMEM222, CTU2, POLR2H, MTFP1, POLR2C, ATPAF2, SARS2, TRAF4, NSFL1C, MRPS15, STARD10, RPS20P35, MT1JP, AAR2, KIF9, WFDC2, PRMT7, HES4,
EEF1D, EMC9, ADGRB1, CSPG5, RARRES2P6, C6orf52, ZNF684, SNRPC, ALKBH2, TCF25, LAMTOR4, COX4I1, PHF21B, CA10, WASH7P, RASSF7, HOXB9, APRT, UBAC1, TIMM10, OTUB1, NMRAL1, S100A13, MRPL38, MT1XP1,
BCL7B, APOBEC3B, HACL1, RGS20, DNPEP, KRT32, BRMS1, RUVBL2, MT1E, CH507-9B2.5, PAX2, CAPSL, UCN2, S100A6, WWOX, BNIP1, DRC10, MRPL55, HSD11B2, MATN4, COX6B1, ZNF787, DBNDD2, GSS, BEGAIN,
ACTR5, USP43, LRTM2, SYNGR3, UBL4A, KLHDC4, KRT18, PSMC4, ZFPL1, TRAF2, RIMKLA, CCDC102A, CENPV, MTG2, RP1-34B20.4, THAP3, ADM5, TMEM11, CLPSL2, COMMD9, PPFIA3, CCDC157, HOXD11, CCNO, PDF
